# positive regulation of lipid metabolic process

Organism: Mus musculus
Source: miEAA, miRPathDB GO Biological process mature

microRNAs (11):
mmu-miR-125b-2-3p, mmu-miR-148a-3p, mmu-miR-148b-3p, mmu-miR-151-3p, mmu-miR-152-3p, mmu-miR-1960, mmu-miR-1a-3p, mmu-miR-201-5p, mmu-miR-206-3p, mmu-miR-378b, mmu-miR-463-3p
